Organism: Mus musculus
Source: miEAA, GO Annotations mature

microRNAs (1):
- mmu-miR-487b-3p

microRNA set: negative regulation of CD80 production (GO:0150144)
